GO term: NAD transmembrane transporter activity
Species: Arabidopsis thaliana
Database: Gene Ontology annotations
Description: Enables the transfer of NAD from one side of a membrane to the other.
Identifier: GO:0051724
Synonyms: NAD (oxidized) transporter activity; NAD (reduced) transporter activity; NAD+ transporter activity; NADH transporter activity; nicotinamide adenine dinucleotide transmembrane transporter activity; oxidized NAD transporter activity
Parent terms: is a adenine nucleotide transmembrane transporter activity
Aspect: molecular function
Evidence codes: IBA biological aspect of ancestor; IDA direct assay; IEA electronic annotation

Genes annotated directly (2):
- NDT2 (NAD+ transporter 2): enables, IDA PMID:19745225; IBA
- NDT1 (NAD+ transporter 1): enables, IDA PMID:19745225; IBA; IEA
